# neural tube development

Organism: Xenopus tropicalis
Source: Gene Ontology annotations
Aspect: biological process
Evidence codes: IMP mutant phenotype

The process whose specific outcome is the progression of the neural tube over time, from its formation to the mature structure. The mature structure of the neural tube exists when the tube has been segmented into the forebrain, midbrain, hindbrain and spinal cord regions. In addition neural crest has budded away from the epithelium.

Genes annotated directly (1):
- skida1 (SKI/DACH domain containing 1): acts upstream of or within, IMP PMID:17112317

Further genes annotated to more specific terms (18):
- pnhd (pinhead)
- nr6a1 (nuclear receptor subfamily 6 group A member 1)
- cdk2ap2 (cyclin-dependent kinase 2 associated protein 2)
- hey1 (hes related family bHLH transcription factor with YRPW motif 1)
- grhl2 (grainyhead like transcription factor 2)
- slc39a12 (solute carrier family 39 (zinc transporter), member 12)
- fuz (fuzzy planar cell polarity protein)
- foxb1 (forkhead box B1)
- rfx2 (regulatory factor X2)
- fzd8 (frizzled class receptor 8)
- fzd6 (frizzled class receptor 6)
- vangl2 (VANGL planar cell polarity protein 2)
- hes4 (hes family bHLH transcription factor 4)
- phactr4 (phosphatase and actin regulator 4)
- irx1 (iroquois homeobox 1)
- vasp (vasodilator stimulated phosphoprotein)
- hes7 (hairy and enhancer of split 7, gene 1)
- dvl2 (dishevelled segment polarity protein 2)

Identifier: GO:0021915
Parent terms: is a tube development; is a epithelium development; part of nervous system development; part of chordate embryonic development
Child terms with annotated genes: neural tube formation (12); neural tube patterning (3); floor plate development (3)
